Organism: Homo sapiens
Source: miEAA, miRPathDB GO Cellular component mature

microRNAs (3):
hsa-miR-204-5p hsa-miR-329-3p hsa-miR-155-5p

microRNA set: plasma membrane raft
